Compounds and their targets, DrugCentral
Organism: Geobacillus stearothermophilus

acarbose: Alpha-amylase (P94451; pKi 6.47; enzyme)
